Organism: Homo sapiens
Source: DoRothEA, low-confidence levels D and E
Confidence scale: A (highest, curated) to E (lowest, predicted from motifs or co-expression)

Confidence E, positive mode of regulation (409):
PDCD2, ANHX, LMO7, EIF3I, CADPS, FRMD3, FKBP10, BRMS1L, CTU1, RNPS1, IFT88, MORN4, PKNOX1, PAK1, NBPF4, PCSK5, MICAL3, MSC, ADRA2A, TAB1, ABCD4, BRWD3, INHBC, ADAP1, RAPGEF5,
ZNF862, SOCS5, PPP5D1P, PDE6B, PDGFRA, MATCAP2, EFCAB5, RPUSD3, LHX6, CSF2RB, MYBPC1, FREM1, UBTD1, NBPF6, KLF13, CSNK1G2, TXNDC9, C1QA, MCM6, CRTAM, MISP3, RNF31, KALRN, FAM227B, IL31,
NOS1, SCGB2A1, MTPAP, MIER2, FZD7, TRIM67, KCTD15, PLEKHF1, CLASP2, TEPSIN, SLFN12L, DSTN, ZBTB20, MEGF11, DPH1, TTC17, C12orf76, NINL, SEC61A1, AMIGO3, ELOVL7, LRRC56, ADGRG1, LDHAL6B, HPD,
SYNGR1, HCFC1R1, NIPSNAP3A, MYO1C, DEFB107B, RNF149, TMEM205, ERO1B, TMEM237, CACNA1C, UBR2, RPP14, WDR64, GDNF, BTAF1, PUS1, SNX25, SYTL2, GPRIN2, NOL12, SMIM7, NEU4, ADAMTS19, GAD1, ING1,
COG2, GPX1, AFDN, CD200R1L, CEP44, GARRE1, FUT6, ARMC9, RBM23, UNC13A, CALCOCO1, MARCHF2, FLRT1, KLHDC4, IER3, SULT1B1, HEXD, CDON, TMEM120A, NSUN3, VHL, FOXD3, BUD13, RHBDL1, CASTOR3P,
COL1A1, DDX19B, PLCG1, HSF4, CYP2A7, BCAR3, VPS9D1, HNRNPF, CWC22, CTDP1, TMC5, HROB, ARL1, NPY, PCP2, SLBP, PTAFR, OR52D1, PASK, IL3, SIX2, CHN1, ADORA1, TMEM44, ALKBH5,
DUSP9, WDR18, C3orf80, NTN1, TMEM65, TRMT61B, SLC29A3, MGA, SLC4A1AP, SH2D5, FBXO3, GRAMD1A, ZNF695, TMEM9B, PDLIM7, POMT2, TRPM2, AMN, NLRC5, MOV10L1, TMEM156, FAM9C, ARHGEF16, FAM24B, PLD6,
BID, MYO15A, THAP3, PNMA3, RGS2, SIGLECL1, LRRTM2, NFE2L2, CALM1, ATG16L1, LY86, RPL19, PRDM8, DPYSL2, GARIN1B, DHDDS, ERICH1, SLC8B1, FAM151B, IL20RA, CTPS1, LFNG, SH2D4B, TEX101, PKM,
FZD1, KCNJ15, MYRF, NR1I2, CNOT1, RPL17-C18orf32, SFXN3, TRAPPC10, CENPI, LCTL, ATP1A4, DEFB129, PNMA5, ZNF267, TUBB3, DPP4, RNF187, MAT1A, TGFBRAP1, KRTAP2-3, ZNF837, DDX43, TFEB, NGLY1, USP48,
RNF166, TMEM132C, ANKRD26, SMIM14, C1QTNF1, DAOA, CCDC159, FGF2, AADAT, FLVCR1, MYOC, SEC61G, CLEC6A, RNF103, TRIOBP, CPNE6, SRL, KCNN1, TMEM184A, KDM4C, GRINA, ICAM2, PTPRC, USB1, ADAR,
IDO2, ETFBKMT, FOXRED1, VPS54, SLC23A2, POLK, CARD11, FSTL4, TRPV3, KCNK10, PPP1R10, MC1R, SLC22A6, XPNPEP1, STING1, PTPDC1, SPZ1, TIE1, GORASP2, ZNF783, ATP2C1, SLC15A4, P3H4, FAM124A, ANO1,
METTL13, RIN2, DOT1L, MLXIP, MYH7B, SAMM50, COX4I2, HS1BP3, EYA2, MED27, FLII, NEBL, SMAD7, QSOX2, SLC47A2, FADS6, TIMM23B, SGSM2, TRIM26, CLXN, ENTPD6, GADD45B, ZNF34, IQSEC3, ZNF276,
HP1BP3, MYOM3, SCUBE2, GOLT1A, NRP2, NUB1, PRSS3, MMP23B, NKAIN2, CXXC1, CHRDL1, MICAL2, CDCA7, TRIM28, RAB3A, JUND, RAB11FIP5, HHATL, SEC16A, GTF2H2, ANKS1A, CPLX1, TMEM242, KIAA1217, ZNF75A,
UXS1, MTA1, PGS1, AGPS, UGT3A1, RHOBTB1, TFAP2C, XTBD1, GATAD2A, DDX19A, CDV3, RPH3A, YWHAZ, PDCL2, LRFN3, TNFRSF13C, MMS19, DHRS13, IARS1, ADORA2B, KLF4, AHRR, HYAL1, TGFBR1, SLC22A8,
ARHGAP21, DLL3, FASTKD2, TRMT1, ATP2A2, COG3, SNTB1, HOXB7, FZR1, MRGPRX3, SLC25A36, TSPAN31, PDSS1, FUT7, LIMS1, MORF4L1, MGAT4D, TRAP1, TAAR2, SLC35E2B, HEYL, SMPD3, ARHGEF33, PSG9, RNF144A,
ACTN2, CP, TMEM38A, NQO2, TRIM13, SPACA1, TP63, KLHDC9, CD74, C2CD4C, SEPTIN4, ZNF558, ZFP36L1, PDK3, TMUB1, DTX2, BFSP1, TSPAN8, ZNF567, JOSD1, IFNW1, CCDC177, CECR2, SETD7, DTWD1,
G0S2, ABLIM2, PSPH, MMP21, CLCN3, AKT2, TEX22, EIF5B, RABGEF1

Transcription factor: PAX1 (paired box 1)
